Organism: Sus scrofa
Source: Gene Ontology annotations
Aspect: biological process
Evidence codes: IEA electronic annotation

Genes annotated directly (2):
- CCR2 (C-C motif chemokine receptor 2): involved in, IEA
- PTPRC (protein tyrosine phosphatase receptor type C): involved in, IEA

GO term: positive regulation of hematopoietic stem cell migration
Any process that activates or increases the frequency, rate or extent of hematopoietic stem cell migration.
Identifier: GO:2000473
Synonyms: positive regulation of hemopoietic stem cell migration
Parent terms: is a positive regulation of cell migration; is a regulation of hematopoietic stem cell migration
Regulates: positively regulates hematopoietic stem cell migration
